Transcription factor: BSX (brain specific homeobox)
Species: Homo sapiens
Database: ChEA3 tissue library, liver
Content: genes co-expressed with the factor in samples of this tissue

Co-expressed genes (300):
LCE1A, OR52J1P, AC006070.12, AC103563.7, RP11-357E16.1, RP11-616M22.10, KRT28, IFNL2, KRT43P, SEZ6L, RP11-313I2.10, GPX5, SOX2, GSX1, KLK9, FGF3, OR7E149P, RPS12P18, TTC29, DSPP, RP4-640E24.1, LTB, KLK12, RP11-726G23.11, PADI6,
MTND4LP3, CDY10P, DMPK, NOTUM, SPNS2, NECTIN1, PLAU, LFNG, SLC12A7, ST14, RP1-73A14.2, MUCL3, CELA3A, KRTAP4-3, LY6H, SLC60A1, LRRC15, TMPRSS13, RSPO4, RPL35AP30, PGLYRP3, MGAT5, RP1-20N18.10, WFS1, SCGB1D1,
CTD-2105E13.6, LARGE2, WIF1, LIX1, ATP1A2, DRC10, RP11-467L19.11, PLPPR5, C6orf15, NGB, OLIG3, ANXA11, ZBED10P, CSF1, DUSP4, HLA-B, SECTM1, UBE2H, PAX7, CTC-518B2.8, HLA-A, MT4, SLC28A3, ZP3, SFTPA2,
SPRR1A, MUC20, CABP7, SP7, TNNT2, KLK5, LRRC61, FGF20, CIMIP1, SCN5A, CRHR1, LAMB3, ATP2C2, OR7E96P, PRSS2, CABS1, CASP1P1, KCNJ5, FTH1, PRSS29P, AMBN, PRAMEF22, RP11-368M16.9, AC006328.1, AC012005.2,
SP6, RP11-401F2.2, RASAL1, TGFB3, IL23A, MAPK13, LCE6A, ITGA6, OR10H1, B3GNT3, MACC1, PRSS22, QSOX1, PALD1, AC092162.2, KLK14, SPTSSB, KRTAP20-2, KRTAP19-6, OR6C73P, SMYD2, OR7E122P, FGFBP1, KRTAP9-1, KRTAP9-8,
ADA, WNT9A, IFNL3, SERPINI1, IGFL1, TCF3, APCDD1, HES5, S100A2, ELOCP5, BMF, JAG2, FAM166AP7, IL2RA, ZC3H11A, RPTN, EEIG1, BCL2L1, TMPRSS11E, ADCK2, SPRR2A, AC069513.1, STRA6, ANKRD65, ZP1,
REPIN1, CROCCP5, SGPL1, NHSL3, DUSP7, ERHP2, MUC20P1, ESYT3, ADGRG1, CTD-2516K3.3, LHFPL7, REXO1L11P, AP002530.2, TRAV18, ATP6V1C2, VOPP1, SOX13, DRD5P1, ADAM11, DEFB103A, IGDCC3, BMP4, KRTAP9-3, MRPL48P1, BMP3,
CLSTN1, CD2AP, CH507-236L23.4, USP54, NRARP, RP11-703I16.3, WNT10A, CEACAMP8, CCN3, ARHGEF4, PPP6R2P1, SOX4, ANKRD2, TINAGL1, IL17RD, IGFL1P2, CALML5, MTCO1P35, TTC9, DEFB103B, MUC4, CTD-2272G21.1, DUX4L10, DUX4L11, DUX4L14,
DUX4L15, ATP13A2, TNFRSF18, RPL12P50, AGRN, ANGEL2, ZSWIM4, PTP4A3, SCNN1D, CCND1, ID3, ZBBX, KRTAP1-5, ITGB8, ZNF736P7Y, RP5-884M20.4, PRSS1, SPRR4, AC072061.2, IL22RA2, LCE1C, NSL1, OR7E62P, PRSS23, MANSC4,
RP11-402P6.13, LRRC45, RPS15AP17, PLXNA1, RAB11FIP1, WDR38, KCNU1, ASPSCR1, TFAMP1, OR7E99P, MAPKAPK5P1, TPRN, ARAFP1, RNF39, SLURP1, NOXO1, IGHVII-1-1, B4GALT1, RP11-118M12.2, MACROH2A2, CTA-444M12.3, GRB7, EIF4EBP2P3, DMBX1, DDAH2,
ADAM21P1, LRWD1, RCOR2, TRPV3, ASIC1, HS3ST6, MYH7B, FAM89B, RARRES2P9, SLC45A4, TMEM183A, GDF10, RNF225, CHST3, C1GALT1C1L, VDR, ELOBP3, RBP1, TRAV37, KRTAP4-2, ADRA2C, DUX4L4, PEDS1, AJAP1, TBKBP1,
COL26A1, OTOG, PPM1H, OR7E161P, LRRN1, KLK10, KRTAP20-3, FAM167A, DNM1P33, RP11-465B22.3, LCE3D, KCNJ9, KRTAP21-4P, MAL, CUZD1, KRTAP19-2, SPRR1B, AP000244.11, ARB2BP, BARX2, BCL9L, KRTAP21-3, SEMA3A, SIGLEC1, MGP
